# Tissue expression cluster 65: Brain - Transcription

Organism: Homo sapiens
Source: Human Protein Atlas

Genes (190):
ABI2, AJAP1, ANGEL2, ANO4, AP4S1, ARMCX5-GPRASP2, BBS1, BEND5, BEX3, BICD1, BMPR1B, C20orf203, CACHD1, CACNB3, CAMK1G, CD200, CDKN1B, CFAP418, CFDP1, CHIC1, CHST10, CHST8, CNRIP1, DDHD1, DIRAS3,
DPY19L3, DSTYK, DZIP1, EEF1AKMT2, EID2B, ELK1, ENSG00000288841, EPM2AIP1, ERBB4, EXTL2, FAM120C, FAM86B1, FJX1, FOXRED2, FXYD6, GABRQ, GALNT17, GNG4, GNPDA2, GOLM2, GPR173, GPRASP1, GPRASP2, GPRASP3, GRID1,
GRIK5, HDX, HECTD2, HEMK2, HNRNPH3, HS6ST2, HTR1E, HTRA1, ICA1L, IFT80, KBTBD3, KBTBD6, KIAA1755, KLHL22, LANCL2, LINGO2, LOC122526780, LRCH2, MAGED1, MAGED4, MAGED4B, MAGEL2, MATR3, MBD5, MBLAC2,
MCHR1, MEIS3, METTL6, MORN4, MRGPRE, MTX3, NAT14, NAV3, NDFIP1, NDP, NEFH, NICN1, NLGN4X, NPAS3, NUDT10, OCRL, PABIR2, PCDHA3, PCDHB5, PCDHGA2, PCDHGB6, PCYOX1L, PDCD7, PDE7B, PHF21A,
PNMA8A, PRRC2B, PSIP1, PWWP3A, RAB2B, RBM4B, RBSN, RCBTB1, RIC3, RIC8B, ROBO2, RTL6, RYBP, SALL2, SENP3, SERTM1, SGCZ, SHISAL1, SLC16A14, SLITRK3, SLITRK5, SORCS2, SPART, SPIN1, SPIN3,
SULT1C4, SUMO2, SYNGAP1, TCEAL2, TDRP, TERF1, TMEFF2, TMEM158, TMEM240, TMEM9, TP53BP1, TRIM23, TSEN2, TYRO3, UBE3D, UCMA, UNC119B, UNC5C, USP11, UST, ZBED8, ZC2HC1A, ZC3H12B, ZC4H2, ZCCHC12,
ZCCHC18, ZDHHC15, ZDHHC17, ZFP14, ZFP2, ZFP28, ZFP37, ZFP82, ZFP90, ZFP92, ZNF112, ZNF135, ZNF214, ZNF285, ZNF300, ZNF329, ZNF346, ZNF391, ZNF404, ZNF418, ZNF425, ZNF441, ZNF454, ZNF461, ZNF471,
ZNF483, ZNF484, ZNF501, ZNF559-ZNF177, ZNF582, ZNF585B, ZNF594, ZNF610, ZNF667, ZNF727, ZNF835, ZNF84, ZNF843, ZSCAN26, ZSCAN32
